Organism: Rattus norvegicus
Source: Gene Ontology annotations
Aspect: biological process
Evidence codes: IEA electronic annotation; ISO sequence orthology

Genes annotated directly (4):
- Fcgr3a (Fc gamma receptor 3A): involved in, ISO
- Vamp7 (vesicle-associated membrane protein 7): involved in, ISO
- Nkg7: involved in, ISO
- Coro1a (coronin 1A): involved in, IEA; ISO

Genes annotated directly: acts upstream of or within, ISO (4):
Kctd9, Rab27a, Stx11, Unc13d

Shown not to apply (1):
- Vamp2 (vesicle-associated membrane protein 2): involved in, ISO

GO term: natural killer cell degranulation
The regulated exocytosis of secretory granules containing preformed mediators such as perforin and granzymes by a natural killer cell.
Identifier: GO:0043320
Synonyms: natural killer cell granule exocytosis; NK cell degranulation; NK cell granule exocytosis
Parent terms: is a leukocyte degranulation; part of natural killer cell activation involved in immune response; part of natural killer cell mediated cytotoxicity
